Organism: Rattus norvegicus
Source: Alliance of Genome Resources disease annotations
Evidence codes: IEA electronic annotation

Associated genes (1):
- Aldh18a1 (aldehyde dehydrogenase 18 family, member A1): implicated via orthology, IEA based on ALDH18A1 (Hsa)

Disease: autosomal recessive cutis laxa type IIIA
A autosomal recessive cutis laxa type III that has material basis in homozygous mutation in the ALDH18A1 gene on chromosome 10q24.
Identifier: DOID:0070132
Synonyms: ALDH18A1-RELATED DE BARSY SYNDROME; ARCL3A; CUTIS LAXA-CORNEAL CLOUDING-OLIGOPHRENIA SYNDROME; DE BARSY SYNDROME A
Parent terms: is a autosomal recessive cutis laxa type III
